Ectromelia virus ERPV DNA packaging and ATPase protein
Homo sapiens, Enrichr library Virus-Host PPI P-HIPSTer 2020

Set type: human proteins that interact, or are predicted to interact, with a virus or viral protein
Resource: http://phipster.org/

Genes (43):
ANK1, ANK2, ANKEF1, ANKRD18B, ANKRD19P, ASB3, ASB4, ASB5, ATAD3A, ATAD3C, ATM, BRCA1, ESPN, GRB2, ILK, KIDINS220, NFKB1, NFKBIA, NOTCH3, NOTCH4, PEX1, POTEM, PPP1R12B, PSMC1, PSMC2,
PSMC4, PSMC6, RIPK4, SFN, SPG7, SRC, STAT1, STAT3, TAP2, TK1, TNKS2, VCP, YWHAB, YWHAE, YWHAG, YWHAH, YWHAQ, YWHAZ
